Relations of Homo sapiens SERBP1P5 in curated interaction databases, through Pathway Commons

SERBP1P5 interacts with DDX39A (BioGRID) [PMID 32393512].